DNA Endonuclease Activity, Producing 3'-Phosphomonoesters (GO:0016889)
Homo sapiens, Enrichr library GO Molecular Function 2026

Set type: genes annotated to a Gene Ontology molecular function
Resource: http://www.geneontology.org/

Genes (9):
SLX1A RAD51C XRCC3 EME1 MUS81 GEN1 DNASE2B DNASE2 TEFM
